Organism: Homo sapiens
Source: Human Protein Atlas (part 2 of 2)

Genes, continued:
- STXBP4: (group enriched, 10226.1 Intensity)
- BBS9: (group enriched, 511718.9 Intensity)
- ASRGL1: (group enriched, 137765147.8 Intensity)
- ABCA9: (group enriched, 21044.8 Intensity)
- SETD1B: (tissue enhanced, 769277.7 Intensity)
- TMEM47: (group enriched, 18115.0 Intensity)
- SETDB1: (group enriched, 658368.7 Intensity)
- TRIM13: (tissue enriched, 338019.1 Intensity)
- LRRC31: (group enriched, 10198.1 Intensity)
- MRPL51: (group enriched, 160827.2 Intensity)
- DNAAF9: (group enriched, 5434.8 Intensity)
- EMX2: (tissue enriched, 259725.9 Intensity)
- LYRM1: (group enriched, 873473.6 Intensity)
- ERICH3: (tissue enriched, 124221159.1 Intensity)
- MZT2B: (tissue enhanced, 13312994.3 Intensity)
- MAPDA: (tissue enhanced, 1288720.4 Intensity)
- SLC9A6: (group enriched, 14149357.8 Intensity)
- SKAP2: (group enriched, 4655856.6 Intensity)
- PHF23 (PHD finger protein 23): (group enriched, 3750389.3 Intensity)
- HAUS1: (group enriched, 8095046.7 Intensity)
- BLM: (tissue enriched, 134195.8 Intensity)
- NDST1: (group enriched, 846531.2 Intensity)
- EIF4ENIF1: (group enriched, 3175787.6 Intensity)
- TMEM67: (tissue enriched, 944218.6 Intensity)
- ESR1: (tissue enriched, 247248.4 Intensity)
- PLPP3: (group enriched, 2153390.6 Intensity)
- RIC1: (group enriched, 386217.1 Intensity)
- NPAS3: (tissue enriched, 72591.7 Intensity)
- BBS4: (tissue enriched, 26642.3 Intensity)
- DYNLT4: (tissue enriched, 4348861.7 Intensity)
- DNAAF5 (dynein axonemal assembly factor 5): (tissue enhanced, 4393129.5 Intensity)
- LDB1: (tissue enriched, 508552.6 Intensity)
- SAMD13: (tissue enriched, 65541.5 Intensity)
- KIAA1210: (tissue enriched, 78195.6 Intensity)
- DNAH11: (group enriched, 782310.8 Intensity)
- TTC34: (tissue enriched, 3016565.9 Intensity)
- TCTN1: (group enriched, 201847.0 Intensity)
- SSBP2 (single stranded DNA binding protein 2): (group enriched, 1106046.7 Intensity)
- DDR1: (group enriched, 2448047.4 Intensity)
- PACRG: (tissue enriched, 16248565.9 Intensity)
- IL4I1 (interleukin 4 induced 1): (group enriched, 11076101.0 Intensity)
- TMEM231: (tissue enriched, 6849316.9 Intensity)
- PTP4A1 (protein tyrosine phosphatase 4A1): (group enriched, 97990.1 Intensity)
- RPL26L1 (ribosomal protein L26 like 1): (tissue enhanced, 644145.4 Intensity)
- URB2: (group enriched, 10765059.5 Intensity)
- SUGP1: (tissue enhanced, 649634.9 Intensity)
- STIM2: (tissue enhanced, 752658.2 Intensity)
- PIH1D2: (tissue enriched, 46715.3 Intensity)
- JMY: (tissue enriched, 1411793.0 Intensity)
- SMIM8: (group enriched, 19916.3 Intensity)
- TDRP: (tissue enriched, 1927667.9 Intensity)
- DNAAF19: (tissue enriched, 3028457.3 Intensity)
- RIF1: (group enriched, 7188446.9 Intensity)
- SMC5: (group enriched, 1252208.6 Intensity)
- KDM1B: (group enriched, 8043.3 Intensity)
- THAP11: (group enriched, 301315.8 Intensity)
- SBSPON: (group enriched, 12615.3 Intensity)
- CDCP1: (group enriched, 536245.1 Intensity)
- SIRAL2: (group enriched, 65766.3 Intensity)
- C2CD3: (tissue enriched, 198164.5 Intensity)
- DVL1: (group enriched, 511246.4 Intensity)
- FAM216B (family with sequence similarity 216 member B): (tissue enriched, 411175.4 Intensity)
- CERS5: (tissue enriched, 117636.4 Intensity)
- HMG20B (high mobility group 20B): (tissue enhanced, 2595219.5 Intensity)
- HOATZ: (tissue enriched, 3021959.7 Intensity)
- LPAR3: (tissue enriched, 671999.4 Intensity)
- EMCN (endomucin): (group enriched, 7817.7 Intensity)
- LATS1: (group enriched, 109122.2 Intensity)
- DLEC1: (tissue enriched, 3318995.5 Intensity)
- IFT81: (tissue enriched, 4863795.4 Intensity)
- ARL13B: (tissue enriched, 35221.4 Intensity)
- MAP9: (group enriched, 416592.0 Intensity)
- AGTR2: (tissue enriched, 314983.3 Intensity)
- FZD7: (group enriched, 620713.6 Intensity)
- GSTCD: (tissue enriched, 59165.3 Intensity)
- CECR2 (CECR2 histone acetyl-lysine reader): (tissue enriched, 1570812.5 Intensity)
- ANKMY1: (tissue enriched, 3434.0 Intensity)
- MSL2: (group enriched, 5652.3 Intensity)
- SDCBP2: (tissue enhanced, 1322508.2 Intensity)
- RBBP8NL: (group enriched, 596170.2 Intensity)
- MORN3: (tissue enriched, 142388.1 Intensity)
- CFAP276: (tissue enriched, 19497476.8 Intensity)
- GAS2L1: (group enriched, 1545047.8 Intensity)
- RPP25: (group enriched, 723747.4 Intensity)
- ZNF511: (tissue enhanced, 360578.1 Intensity)
- DNAH1: (tissue enriched, 7684026.1 Intensity)
- ANGEL2: (tissue enriched, 4872457.0 Intensity)
- TEX261: (tissue enriched, 762.5 Intensity)
- LHX9: (tissue enriched, 7099054.4 Intensity)
- EVA1C: (group enriched, 11260543.0 Intensity)
- CCDC17: (tissue enriched, 6797383.5 Intensity)
- WDR33: (group enriched, 5125347.9 Intensity)
- RELL1: (tissue enriched, 203289.5 Intensity)
- NPHP1: (tissue enriched, 5791568.9 Intensity)
- KIF19: (tissue enriched, 7905426.0 Intensity)
- VEGFA: (group enriched, 88568.1 Intensity)
- ZNF579: (tissue enhanced, 850893.9 Intensity)
- GRAMD2B (GRAM domain containing 2B): (group enriched, 89174.7 Intensity)
- TEX9 (testis expressed 9): (tissue enriched, 7301.3 Intensity)
- ARHGEF5: (group enriched, 2327963.5 Intensity)
- CFAP57: (tissue enriched, 16256284.5 Intensity)
- CROCC: (tissue enriched, 186462366.1 Intensity)
- TRIM14 (tripartite motif containing 14): (group enriched, 2037726.7 Intensity)
- OR5C1: (tissue enriched, 16002.8 Intensity)
- SPATA33: (group enriched, 2225420.9 Intensity)
- SEMA3B: (group enriched, 2854328.2 Intensity)
- PHRF1: (group enriched, 258738.1 Intensity)
- ERGIC2: (group enriched, 21107669.5 Intensity)
- WDPCP: (group enriched, 1013018.5 Intensity)
- DAPP1: (group enriched, 2025011.5 Intensity)
- MAPKAPK3: (group enriched, 494069.4 Intensity)
- DSG2: (group enriched, 79541843.2 Intensity)
- ZDHHC13: (tissue enhanced, 1287936.1 Intensity)
- CYP1B1: (group enriched, 1742588.0 Intensity)
- RIIAD1: (tissue enriched, 7598.0 Intensity)
- AKAP11: (tissue enhanced, 1337482.4 Intensity)
- ARMC3: (group enriched, 3869870.0 Intensity)
- SLC4A10: (tissue enriched, 54165489.7 Intensity)
- DRC4: (tissue enriched, 6861831.3 Intensity)
- IL17RC: (group enriched, 1496865.1 Intensity)
- C10orf88: (tissue enriched, 63337.1 Intensity)
- TOB2: (tissue enriched, 35484.5 Intensity)
- PGR: (group enriched, 9891168.1 Intensity)
- CBY1 (chibby 1, beta catenin antagonist): (tissue enriched, 501836.9 Intensity)
- ZBTB40: (tissue enriched, 3242015.0 Intensity)
- TRMT5: (group enriched, 48690813.9 Intensity)
- KLHL14: (group enriched, 237959.0 Intensity)
- CDC14A: (tissue enriched, 835152.1 Intensity)
- SPMIP6: (tissue enriched, 107778.7 Intensity)
- PAK1IP1: (tissue enriched, 1352734.9 Intensity)
- WRAP73: (group enriched, 606147.1 Intensity)
- SLC25A40: (group enriched, 161157.9 Intensity)
- CDHR3: (tissue enriched, 75101.3 Intensity)
- RRP7A: (group enriched, 29138.7 Intensity)
- CIMIP2B: (tissue enriched, 6887778.8 Intensity)
- IRAK1BP1: (tissue enriched, 29579.9 Intensity)
- TRAF3: (group enriched, 2246553.6 Intensity)
- TCTN2: (tissue enriched, 1021188.0 Intensity)
- MRPL58: (tissue enhanced, 6232813.2 Intensity)
- PAN2: (group enriched, 763518.2 Intensity)
- CFAP65: (tissue enriched, 2149916.8 Intensity)
- MT-ATP8: (tissue enhanced, 19522354.5 Intensity)
- PHF8 (PHD finger protein 8): (group enriched, 1022800.0 Intensity)
- OVGP1: (tissue enriched, 161900018.9 Intensity)
- CCDC40: (tissue enriched, 15705300.8 Intensity)
- VTCN1: (tissue enriched, 52545.6 Intensity)
- ZNF195: (tissue enriched, 223020.3 Intensity)
- MEDAG: (tissue enriched, 8693.1 Intensity)
- TMEM39A: (tissue enriched, 4188.2 Intensity)
- OGFOD2: (tissue enhanced, 292607.3 Intensity)
- GABARAPL1: (group enriched, 236532.3 Intensity)
- SMUG1: (group enriched, 124150.7 Intensity)
- MALT1: (tissue enhanced, 5235731.4 Intensity)
- RUVBL2: (tissue enhanced, 93976728.3 Intensity)
- PIERCE2: (tissue enriched, 2249978.5 Intensity)
- IFT140 (intraflagellar transport 140): (tissue enriched, 10631311.8 Intensity)
- P2RX7: (group enriched, 1660293.2 Intensity)
- RFX3: (tissue enriched, 215990.3 Intensity)
- ARHGEF40: (group enriched, 3083354.5 Intensity)
- RPP30: (group enriched, 2086343.2 Intensity)
- PAGE4: (group enriched, 338394.8 Intensity)
- ABCC10: (group enriched, 1273.8 Intensity)
- ANKRD45: (tissue enriched, 2830401.3 Intensity)
- GYPA: (group enriched, 500841.9 Intensity)
- FBXL4: (group enriched, 16545.3 Intensity)
- PPP2R1B: (group enriched, 9444291.7 Intensity)
- TSPYL4: (group enriched, 400076.3 Intensity)
- CCDC15 (coiled-coil domain containing 15): (tissue enriched, 72502.0 Intensity)
- DEPDC5 (DEP domain containing 5, GATOR1 subcomplex subunit): (group enriched, 617999.2 Intensity)
- PROSER3: (tissue enriched, 4552.9 Intensity)
- KCNA2: (group enriched, 2649514.9 Intensity)
- RB1 (RB transcriptional corepressor 1): (tissue enhanced, 2013915.4 Intensity)
- CYB5D1: (tissue enriched, 1174619.9 Intensity)
- LRRC46: (tissue enriched, 11136092.1 Intensity)
- VWA2: (group enriched, 1674726.3 Intensity)
- SRF (serum response factor): (group enriched, 3051639.9 Intensity)
- ARHGAP18: (group enriched, 35391497.5 Intensity)
- CFAP61: (tissue enriched, 1341468.5 Intensity)
- ATG12: (group enriched, 953431.8 Intensity)
- DRC9: (tissue enriched, 2583477.2 Intensity)
- LRRK1: (group enriched, 6369721.4 Intensity)
- EFHC2: (tissue enriched, 12228904.7 Intensity)
- TEKT1: (tissue enriched, 14694601.5 Intensity)
- CFAP58: (tissue enriched, 7188872.9 Intensity)
- SYF2: (group enriched, 164475.7 Intensity)
- TCTN3: (tissue enriched, 940732.3 Intensity)
- MED1: (group enriched, 237863.4 Intensity)
- IFT20: (group enriched, 933788.4 Intensity)
- RRP1: (group enriched, 9961809.5 Intensity)
- MPPED2: (group enriched, 1359882.1 Intensity)
- EFCAB12: (tissue enriched, 1800.2 Intensity)
- CEP19: (tissue enriched, 11388.5 Intensity)
- METTL15: (tissue enhanced, 79720.9 Intensity)
- CSGALNACT1: (group enriched, 291550.2 Intensity)
- RANBP6: (group enriched, 7584506.0 Intensity)
- CFAP53 (cilia and flagella associated protein 53): (tissue enriched, 48326125.7 Intensity)
- BICC1: (group enriched, 94304.2 Intensity)
- BBIP1: (tissue enriched, 12603.8 Intensity)
- MAPKBP1: (group enriched, 32064.5 Intensity)
- DAAM2: (tissue enhanced, 2691154.9 Intensity)
- TUBB8: (group enriched, 1424438.5 Intensity)
- ALOX15B: (group enriched, 1270204.8 Intensity)
- WDR19: (group enriched, 10868206.8 Intensity)
- CEP44: (group enriched, 809618.8 Intensity)
- CAPS2: (tissue enriched, 3129104.7 Intensity)
- USP53 (ubiquitin specific peptidase 53): (tissue enriched, 109070.6 Intensity)
- SDR42E2: (tissue enriched, 4299.1 Intensity)
- COL4A6 (collagen type IV alpha 6 chain): (tissue enhanced, 14902354.5 Intensity)
- ACTRT3 (actin related protein T3): (tissue enriched, 640606.6 Intensity)
- DDX52: (group enriched, 1122338.3 Intensity)
- PTPMT1: (tissue enhanced, 963751.7 Intensity)
- ALDH1A2: (tissue enhanced, 17511366.3 Intensity)
- SOX17: (tissue enriched, 418606.5 Intensity)
- DYNLT2B: (tissue enriched, 8530411.0 Intensity)
- RIT1: (tissue enriched, 1694875.0 Intensity)
- PGBD5: (group enriched, 1437011.6 Intensity)
- CBX8: (group enriched, 10421.9 Intensity)
- DNAH5: (tissue enriched, 56576277.2 Intensity)
- STRA6: (tissue enriched, 1480.7 Intensity)
- HLTF: (group enriched, 157664.8 Intensity)
- CEP128: (tissue enriched, 1379555.9 Intensity)
- SFT2D3 (SFT2 domain containing 3): (group enriched, 19609.4 Intensity)
- TUSC3: (group enriched, 426362.8 Intensity)
- TTC8: (tissue enriched, 3442317.7 Intensity)
- TRIM5: (group enriched, 283562.8 Intensity)
- EMSY: (tissue enriched, 2508886.0 Intensity)
- AVPI1: (group enriched, 410855.8 Intensity)
- CENPA: (group enriched, 63094.2 Intensity)
- PGAP1: (group enriched, 194870.1 Intensity)
- ZNF384 (zinc finger protein 384): (group enriched, 198266.1 Intensity)
- AP4M1: (group enriched, 81190.7 Intensity)
- RFXANK: (group enriched, 211600.1 Intensity)
- PNISR: (tissue enhanced, 193117.7 Intensity)
- CLDN12: (tissue enriched, 4530778.2 Intensity)
- DYNLT5 (dynein light chain Tctex-type family member 5): (tissue enriched, 127619.4 Intensity)
- CCDC174: (group enriched, 198482.9 Intensity)
- ODAD3: (tissue enriched, 19465114.7 Intensity)
- CSNK1G1: (group enriched, 581052.6 Intensity)
- GSTA3: (tissue enriched, 1768730.5 Intensity)
- DNAI7: (tissue enriched, 23884.4 Intensity)
- TMC5: (group enriched, 28615.7 Intensity)
- CIMIP2C: (tissue enriched, 2553351.9 Intensity)
- PIGBOS1: (tissue enhanced, 60194395.4 Intensity)
- MBIP: (group enriched, 327381.7 Intensity)
- MACO1: (tissue enhanced, 4452770.3 Intensity)
- POC5: (group enriched, 4964407.3 Intensity)
- DZIP1L: (tissue enriched, 680746.4 Intensity)
- TTC29 (tetratricopeptide repeat domain 29): (tissue enriched, 825067.2 Intensity)
- RUVBL1: (tissue enhanced, 90922359.2 Intensity)
- MAP3K20: (tissue enhanced, 17256897.0 Intensity)
- SAP130: (group enriched, 1906727.0 Intensity)
- MIER1: (tissue enhanced, 7827825.7 Intensity)
- PIGQ: (tissue enriched, 58038.7 Intensity)
- MMACHC: (group enriched, 60806.5 Intensity)
- PARP16: (group enriched, 870291.9 Intensity)
- NAF1: (tissue enhanced, 227465.9 Intensity)
- OGFOD3 (2-oxoglutarate and iron dependent oxygenase domain containing 3): (tissue enhanced, 595307.5 Intensity)
- LRRC8C: (group enriched, 6141524.4 Intensity)
- EFCAB6: (tissue enriched, 3362086.1 Intensity)
- SPATA31F3: (group enriched, 141357.2 Intensity)
- SAMD15 (sterile alpha motif domain containing 15): (tissue enriched, 2477546.2 Intensity)
- CEP104 (centrosomal protein 104): (tissue enriched, 88406.3 Intensity)
- TRIM35 (tripartite motif containing 35): (group enriched, 1365073.2 Intensity)
- KIAA1614: (group enriched, 842525.0 Intensity)
- TULP3: (group enriched, 6176660.3 Intensity)
- C7orf57: (tissue enriched, 1603551.0 Intensity)
- SNTN: (tissue enriched, 1154170.8 Intensity)
- NPR2 (natriuretic peptide receptor 2): (group enriched, 37379.1 Intensity)
- THSD7A (thrombospondin type 1 domain containing 7A): (group enriched, 2257203.7 Intensity)
- CFAP77: (tissue enriched, 5880037.5 Intensity)
- EBF1: (tissue enhanced, 3103142.8 Intensity)
- KIF20B: (group enriched, 852947.7 Intensity)
- CARD10: (group enriched, 279224.0 Intensity)
- IQUB: (tissue enriched, 5002754.8 Intensity)
- SLC27A5: (group enriched, 21506468.3 Intensity)
- CFAP96: (tissue enriched, 9654197.0 Intensity)
- MED17: (group enriched, 951821.9 Intensity)
- PLD2: (tissue enhanced, 2584739.6 Intensity)
- MTSS2: (group enriched, 3416512.6 Intensity)
- CFAP46: (tissue enriched, 194981.6 Intensity)
- B9D2: (tissue enriched, 263882.0 Intensity)
- B3GAT1: (group enriched, 22498.2 Intensity)
- IQCB1: (group enriched, 35520.8 Intensity)
- CCDC74A: (tissue enriched, 75584.0 Intensity)
- ADGRG2: (group enriched, 165437.3 Intensity)
- AK8: (tissue enriched, 14210811.2 Intensity)
- ODF2: (group enriched, 3578416.9 Intensity)
- NEDD1: (tissue enhanced, 4467138.7 Intensity)
- GTPBP10: (group enriched, 1705954.1 Intensity)
- CEP135: (group enriched, 1818077.5 Intensity)
- FAM161B: (tissue enriched, 2749838.3 Intensity)
- CCDC78: (tissue enriched, 1842524.7 Intensity)
- RFC1: (tissue enhanced, 1928311.7 Intensity)
- ENTPD2 (ectonucleoside triphosphate diphosphohydrolase 2): (group enriched, 693901.7 Intensity)
- JHY: (tissue enriched, 119954.0 Intensity)
- HSBP1: (tissue enhanced, 225598637.3 Intensity)
- FBXW9: (group enriched, 7816300.4 Intensity)
- NR2F2: (group enriched, 795796.2 Intensity)
- NEMP1: (group enriched, 473627.9 Intensity)
- LIMS2: (group enriched, 2910982.7 Intensity)
- SPAG8: (tissue enriched, 3656325.0 Intensity)
- FYB2: (tissue enriched, 74477.6 Intensity)
- GEMIN8: (group enriched, 14369500.1 Intensity)
- EMC6: (group enriched, 1339213.9 Intensity)
- CFAP161 (cilia and flagella associated protein 161): (tissue enriched, 4550378.7 Intensity)
- ZNHIT2: (group enriched, 28536.2 Intensity)
- KCTD3: (group enriched, 436061.8 Intensity)
- PCNX2: (tissue enriched, 1246858.2 Intensity)
- CCDC80: (group enriched, 887801.2 Intensity)
- RASL12: (group enriched, 230037.8 Intensity)
- BRD8 (bromodomain containing 8): (group enriched, 4918588.1 Intensity)
- ZFYVE16 (zinc finger FYVE-type containing 16): (tissue enhanced, 1651871.1 Intensity)
- NOXA1: (group enriched, 773530.9 Intensity)
- UTP11: (tissue enhanced, 1247914.7 Intensity)
- SMIM22: (tissue enriched, 6456.6 Intensity)
- CPLANE2: (tissue enriched, 1309.8 Intensity)
- CCDC13: (tissue enriched, 1704386.6 Intensity)
- CFAP68: (tissue enriched, 295723.8 Intensity)
- DENND2A: (tissue enriched, 590421.7 Intensity)
- EHF: (group enriched, 249629.4 Intensity)
- KLHL4: (group enriched, 521105.8 Intensity)
- WDR3: (group enriched, 480216.0 Intensity)
- CNOT8: (group enriched, 88607.5 Intensity)
- CDC42EP3: (tissue enhanced, 50986.7 Intensity)
- FAM149A: (tissue enriched, 6035.7 Intensity)
- TAF9: (group enriched, 1684971.3 Intensity)
- RAB3IP: (group enriched, 2467767.2 Intensity)
- CCDC33: (tissue enriched, 2319660.3 Intensity)
- TBC1D31: (tissue enriched, 59109.0 Intensity)
- POC1A: (tissue enriched, 27155.0 Intensity)
- RBM34: (group enriched, 1427026.0 Intensity)
- CD151: (group enriched, 3317284.4 Intensity)
- LAGE3: (tissue enriched, 1932638.4 Intensity)
- CLK3: (group enriched, 239020.8 Intensity)
- WDR35: (tissue enriched, 6332658.1 Intensity)
- BOK: (tissue enhanced, 331463.3 Intensity)
- CTBP2: (tissue enhanced, 22177116.1 Intensity)
- SFRP4: (tissue enriched, 3458826.2 Intensity)
- FZD6: (tissue enriched, 4182.9 Intensity)
- PRXL2C: (group enriched, 17020.2 Intensity)
- MTMR8: (tissue enriched, 2082.2 Intensity)
- CFAP52: (tissue enriched, 17487461.6 Intensity)
- CEP250: (group enriched, 6732540.3 Intensity)
- DYNLRB2: (tissue enriched, 4586591.0 Intensity)
- LRTOMT (leucine rich transmembrane and O-methyltransferase domain containing): (tissue enriched, 39179.0 Intensity)
- DOP1A: (tissue enriched, 84667.2 Intensity)
- C18orf32 (chromosome 18 open reading frame 32): (tissue enriched, 261860.9 Intensity)
- C6orf132: (group enriched, 6859.5 Intensity)
- SLIT2: (group enriched, 761095.1 Intensity)
- CFAP206 (cilia and flagella associated protein 206): (tissue enriched, 107856.9 Intensity)
- DNAAF2 (dynein axonemal assembly factor 2): (group enriched, 3490829.9 Intensity)
- PLEKHH3 (pleckstrin homology, MyTH4 and FERM domain containing H3): (tissue enriched, 1959.2 Intensity)
- TASOR: (group enriched, 398284.0 Intensity)
- CMTM5: (group enriched, 949203.0 Intensity)
- IFT54: (tissue enriched, 6653292.4 Intensity)
- MCAT: (tissue enhanced, 1695572.5 Intensity)
- KCNRG: (tissue enriched, 925900.1 Intensity)
- PKP2: (group enriched, 85507771.3 Intensity)
- ZNF727: (tissue enriched, 7875.3 Intensity)
- FAM221A: (group enriched, 212453.6 Intensity)
- B3GALT6: (group enriched, 655641.8 Intensity)
- APOBEC3B: (tissue enriched, 107543.2 Intensity)
- TVP23B: (tissue enriched, 1686642.4 Intensity)
- CSPP1: (tissue enriched, 6423173.8 Intensity)
- NKAIN4: (group enriched, 11766403.9 Intensity)
- IFT25: (tissue enhanced, 20890775.7 Intensity)
- KIDINS220: (group enriched, 83379.5 Intensity)
- LRGUK: (tissue enriched, 93027.7 Intensity)
- IFT88: (group enriched, 1811302.7 Intensity)
- DRC7: (tissue enriched, 3115440.8 Intensity)
- PRMT3: (group enriched, 221080.2 Intensity)
- NR1H3: (group enriched, 153568.1 Intensity)
- TAF5: (group enriched, 1693521.1 Intensity)
- HKDC1: (group enriched, 5385444.0 Intensity)
- DYNC2H1: (group enriched, 206779.4 Intensity)
- BTN3A2: (group enriched, 22843.4 Intensity)
- DACH1: (group enriched, 1154272.2 Intensity)
- CASP9: (tissue enhanced, 1399699.2 Intensity)
- CDS1 (CDP-diacylglycerol synthase 1): (group enriched, 933496.0 Intensity)
- PAXIP1: (tissue enhanced, 870447.5 Intensity)
- WDR54: (tissue enhanced, 3416190.9 Intensity)
- CNNM4: (group enriched, 513984.0 Intensity)
- LIN9: (group enriched, 4162.4 Intensity)
- ANKRD42: (tissue enriched, 5748787.1 Intensity)
- UCKL1 (uridine-cytidine kinase 1 like 1): (tissue enhanced, 3054879.2 Intensity)
- CELSR1: (group enriched, 3826277.8 Intensity)
- TBPL1: (group enriched, 13253.8 Intensity)
- C6orf89: (tissue enriched, 1537925.2 Intensity)
- CYS1: (group enriched, 1730102.0 Intensity)
- GET1: (tissue enriched, 3095183.1 Intensity)
- TRIM41: (group enriched, 1882222.2 Intensity)
- ARMH1: (tissue enriched, 486853.6 Intensity)
- SLC15A2 (solute carrier family 15 member 2): (group enriched, 4915706.1 Intensity)
- CEP20: (tissue enriched, 530986.4 Intensity)
- CFAP91: (group enriched, 1542898.8 Intensity)
- DNAI3: (tissue enriched, 6004.7 Intensity)
- TEKT2: (tissue enriched, 33632384.1 Intensity)
- ZMYND10: (tissue enriched, 9972921.7 Intensity)
- CFAP157: (tissue enriched, 1698273.3 Intensity)
- NCALD: (group enriched, 17985446.6 Intensity)
- CYP4B1: (group enriched, 321409.0 Intensity)
- CSTPP1: (tissue enriched, 389482.9 Intensity)
- UVSSA (UV stimulated scaffold protein A): (group enriched, 268440.2 Intensity)
- ZNF609: (group enriched, 2969224.9 Intensity)
- IQCE: (tissue enriched, 638208.7 Intensity)
- CRTC3: (group enriched, 115466.7 Intensity)
- CHRD: (group enriched, 44616.7 Intensity)
- CCDC157: (tissue enriched, 1384134.9 Intensity)
- DNAAF4: (tissue enriched, 15150436.4 Intensity)
- RNF135: (group enriched, 207008.8 Intensity)
- CFAP126: (tissue enriched, 1340297.1 Intensity)
- B9D1: (tissue enriched, 1361615.9 Intensity)
- ISYNA1: (tissue enhanced, 119515233.8 Intensity)
- FAM161A: (tissue enriched, 24247.5 Intensity)
- IFT43: (tissue enriched, 2208052.3 Intensity)
- PNMA6E: (tissue enriched, 9350316.1 Intensity)
- POLR3C: (tissue enhanced, 450965.3 Intensity)
- CABIN1: (group enriched, 1868394.4 Intensity)
- WDR38: (tissue enriched, 312696.4 Intensity)
- DTHD1: (tissue enriched, 451669.7 Intensity)
- SAMD4B: (group enriched, 2059334.8 Intensity)
- ING2: (group enriched, 155626103.0 Intensity)
- ODAD1: (tissue enriched, 7255850.9 Intensity)
- ZCCHC24: (group enriched, 945881.6 Intensity)
- MAPK15: (tissue enriched, 1132057.4 Intensity)
- MSLN: (tissue enhanced, 4541510.9 Intensity)
- SHROOM1: (tissue enriched, 8345343.9 Intensity)
- CFAP97: (tissue enriched, 1641646.9 Intensity)
- IGSF9: (tissue enriched, 932546.1 Intensity)
- DRC8: (tissue enriched, 611550.2 Intensity)
- PPIL6: (tissue enriched, 196533.4 Intensity)
- MED13: (group enriched, 2579.3 Intensity)
- IFT172 (intraflagellar transport 172): (group enriched, 8335027.4 Intensity)
- CASP2: (group enriched, 191162.2 Intensity)
- SOX3: (tissue enriched, 4537812.3 Intensity)
- IGFBP2: (group enriched, 235758.8 Intensity)
- RAD9A: (tissue enhanced, 10798487.8 Intensity)
- CFAP221: (tissue enriched, 6134271.0 Intensity)
- PRR15: (group enriched, 323375.8 Intensity)
- CMTM6: (group enriched, 672093.5 Intensity)
- UBE2J2: (tissue enriched, 372183.3 Intensity)
- CEACAM16: (tissue enriched, 2693154.6 Intensity)
- ZNF800: (group enriched, 7291231.9 Intensity)
- AKAP14: (tissue enriched, 508988.4 Intensity)
- RSPH9: (tissue enriched, 23003172.3 Intensity)
- CFAP54: (tissue enriched, 848827.5 Intensity)
- PRUNE2: (group enriched, 11019255.2 Intensity)
- NABP2: (group enriched, 2537.6 Intensity)
- IFT80: (tissue enriched, 3316111.7 Intensity)
- CCDC39: (tissue enriched, 18920753.3 Intensity)
- DIXDC1: (group enriched, 1028689.6 Intensity)
- MRNIP: (group enriched, 752756.7 Intensity)
- TEC: (tissue enriched, 153652.8 Intensity)
- TCHP: (tissue enriched, 619797.3 Intensity)
- ALDH3B1: (tissue enhanced, 22372051.5 Intensity)
- CLIP2 (CAP-Gly domain containing linker protein 2): (group enriched, 15194262.6 Intensity)
- CHCHD5: (group enriched, 1241160.1 Intensity)
- CCDC34: (tissue enriched, 8978.9 Intensity)
- FBXW8: (tissue enriched, 102984.3 Intensity)
- CHST4: (tissue enriched, 775520.7 Intensity)
- ROPN1L: (tissue enriched, 24584058.2 Intensity)
- CBX7: (tissue enhanced, 4457012.0 Intensity)
- STK36: (tissue enriched, 69259.0 Intensity)
- RBP1 (retinol binding protein 1): (group enriched, 264591164.0 Intensity)
- RNF126: (group enriched, 920217.2 Intensity)
- DOK7 (docking protein 7): (tissue enriched, 7159.6 Intensity)
- MAK16: (tissue enriched, 107437.9 Intensity)
- BANP: (tissue enriched, 669520.8 Intensity)
- TEKT4 (tektin 4): (tissue enriched, 24534558.8 Intensity)
- CDKL1: (tissue enriched, 336482.7 Intensity)
- RBMS3: (group enriched, 1028297.5 Intensity)
- SLITRK3: (group enriched, 67523.4 Intensity)
- IFT22: (group enriched, 5902479.6 Intensity)
- NAA25 (N-alpha-acetyltransferase 25, NatB auxiliary subunit): (group enriched, 1447862.0 Intensity)
- CEP57: (group enriched, 283060.0 Intensity)
- PRPF18: (tissue enhanced, 1661673.1 Intensity)
- PBX1: (group enriched, 3982248.5 Intensity)
- GTPBP4: (group enriched, 2071291.8 Intensity)
- SPA17: (tissue enriched, 4140878.7 Intensity)
- MRGPRF: (tissue enhanced, 10506416.4 Intensity)
- RINL: (group enriched, 3077217.5 Intensity)
- ZNF185: (tissue enhanced, 95241834.6 Intensity)
- CEP83: (tissue enriched, 10322.9 Intensity)
- ZBED1 (zinc finger BED-type containing 1): (tissue enriched, 3753660.4 Intensity)
- NIP7: (group enriched, 244190.4 Intensity)
- EXOC3L4 (exocyst complex component 3 like 4): (group enriched, 4154027.5 Intensity)
- INPP5E: (group enriched, 81822.1 Intensity)
- DOCK8: (tissue enhanced, 18667255.8 Intensity)

Gene class: Elevated expression in fallopian tube (tissue (protein))
